Desmopressin
Homo sapiens, Harmonizome dataset DrugBank Drug Targets

A synthetic analogue of vasopressin in which 3-mercaptopropionic acid replaces the cysteine residue at position 1 and D-arginine replaces the residue at position 8. An antidiuretic, it increases urine concentration and decreases urine production, and is used (usually as the trihydrate of the acetic acid salt) to prevent and control excessive thirst, urination, and dehydration caused by injury, surgery, and certain medical conditions. It is also used in the diagnosis and treatment of cranial diabetes insipidus and in tests of renal function. (Chemical Entities of Biological Interest Ontology, CHEBI_4450)

Link: http://www.drugbank.ca/drugs/DB00035
Set type: drug
Association: protein-drug associations by manual literature curation
Measurement: association by literature curation

Genes (5):
AVPR1A, AVPR1B, AVPR2, PTGS1, PTGS2
